# sphingomyelin catabolic process

Organism: Mus musculus
Source: Gene Ontology annotations
Aspect: biological process
Evidence codes: IBA biological aspect of ancestor; IDA direct assay; IEA electronic annotation; IMP mutant phenotype; ISO sequence orthology; ISS sequence or structural similarity

The chemical reactions and pathways resulting in the breakdown of sphingomyelin, N-acyl-4-sphingenyl-1-O-phosphorylcholine.

Genes annotated directly (9):
- Enpp7 (ectonucleotide pyrophosphatase/phosphodiesterase 7): acts upstream of or within, ISO PMID:12885774
- Smpd1 (sphingomyelin phosphodiesterase 1, acid lysosomal): acts upstream of or within, IMP PMID:23973266 | involved in, IEA; ISS; IBA; ISO
- Smpd3 (sphingomyelin phosphodiesterase 3, neutral): acts upstream of or within, IMP PMID:23973266 | involved in, IEA; ISO
- Smpd4 (sphingomyelin phosphodiesterase 4): involved in, IDA PMID:25180167; IBA; ISO; ISS PMID:16517606
- Smpd5 (sphingomyelin phosphodiesterase 5): involved in, IDA PMID:21183079
- Smpd2 (sphingomyelin phosphodiesterase 2, neutral): acts upstream of or within, IMP PMID:23973266 | involved in, IDA PMID:9520418; IEA; ISO
- Psap (prosaposin): involved in, ISO
- Asah1 (N-acylsphingosine amidohydrolase 1): involved in, IEA; ISO
- Smpdl3b (sphingomyelin phosphodiesterase, acid-like 3B): involved in, IEA

Shown not to apply (1):
- Smpdl3a (sphingomyelin phosphodiesterase, acid-like 3A): involved in, ISS

Identifier: GO:0006685
Synonyms: sphingomyelin breakdown; sphingomyelin catabolism; sphingomyelin degradation
Parent terms: is a sphingomyelin metabolic process; is a phospholipid catabolic process; is a sphingolipid catabolic process
